# positive regulation of G protein-coupled receptor internalization (GO:1904022)

Organism: Homo sapiens
Source: miEAA, GO Annotations indirect mature

microRNAs (30):
hsa-miR-1199-5p hsa-miR-125b-5p hsa-miR-1271-3p hsa-miR-148a-3p hsa-miR-148b-3p hsa-miR-152-3p hsa-miR-224-5p hsa-miR-30b-5p hsa-miR-30c-5p hsa-miR-3127-3p hsa-miR-33b-3p hsa-miR-361-3p hsa-miR-4264 hsa-miR-4286 hsa-miR-4474-5p hsa-miR-4537 hsa-miR-4662a-5p hsa-miR-4713-5p hsa-miR-4797-3p hsa-miR-515-3p hsa-miR-519e-3p hsa-miR-550a-3-5p hsa-miR-550a-5p hsa-miR-5708 hsa-miR-629-3p
hsa-miR-6729-3p hsa-miR-6734-3p hsa-miR-6751-3p hsa-miR-6756-3p hsa-miR-6867-3p
